Organism: Homo sapiens
Source: RegNetwork

Targets (366):
UTP18, PPT2, PSMA3-AS1, ENAH, HOTAIR, CBFB, MUC1, LOC730183, EVX1, TMEM88, CDC27, HOXB9, DBN1, ARHGDIG, ACVR2B-AS1, UBE2Q1, KCND3, TMEM59L, PCAT6, LIN28A, CNMD, GJD2, MIR144, SOX17, PAX2,
LHX6, CPSF7, ADARB1, CIC, MIR106A, EIF4G3, TOX, C12orf42, SNX12, MBNL1, KCNH2, EBAG9, LYPLA2, MIR124-1, KRT17, SPRED3, MIR4733, DPF1, ENPP2, DLEU2, USP19, RTF1, YDJC, RGS9BP, DEK,
ZBTB9, HOXA3, DNAJC22, ACADVL, LINC01126, MEX3B, HPCA, DNAH2, MIR10A, BCAR3, FOXO1, KDM6B, RGL3, CLCN6, RFX1, GART, MTUS2, JADE2, AANAT, TNRC18, LCOR, SNAP91, EIF4G1, ZNF513, MIR4732,
HIPK4, CAMK2N2, EHMT1, PHC1, CENPT, MSL2, MIR18B, FBXO24, DMRTA2, COLEC12, TAF6, AGAP2-AS1, SPOP, MACIR, WDR81, CHD3, ARHGEF1, UBA1, BCL11B, AP1S2, PRR36, TCF4, ZCCHC24, YPEL5, ADCY10,
TRAPPC14, MIR1915HG, SNTB2, MIR152, ANKRD27, STK35, YBX1, CCNE1, S100PBP, STX6, CARMIL2, MIR129-2, SLC34A3, AJM1, ABCG4, STT3B, NF1, CDK5, CDC40, OSBPL5, SETBP1, PPT2-EGFL8, MBD3, FGF14, NOL4L,
SEPTIN9, NXPH4, DBNDD2, RCN1, PPP1R21, MIR5691, CLEC11A, SYNGAP1, MIR219A1, REPS2, MSH5, MIR4254, ILF3-DT, ADCY1, CDH10, SERPINH1, PKDCC, NFYC, RMI1, DSCAM, WNT3, UBE2R2, CORO1C, ORC4, CTBP2,
PCSK7, SWI5, KIAA0319L, EXD1, PAIP1, CUL3, CLIP3, ARID5B, IGF2-AS, SCUBE2, BAZ2A, GRIK5, PAGR1, HOXA4, LAG3, ASPHD1, SLC6A10P, LENEP, NIPSNAP2, NOSIP, NTN3, PALM2AKAP2, ZNF532, KRT36, DLL3,
MAN2A1, SCN9A, PDIA2, SRRM2-AS1, DCAF5, LRFN5, STARD3, MIR125A, NLGN2, CNTFR, MAP2K4P1, MIR4734, CDH24, SLC2A1, BRSK1, SLC17A7, SEPTIN3, RGS19, APLP1, KDM6A, FAM8A1, TNRC6A, NEUROD2, LHX4, BACH2,
KMT2E-AS1, SCOC, TRERF1, ADGRL1, ZNF787, DACH1, GGT7, AKT1, HOXB4, RAB3C, MAP3K4, SERINC2, LPP, SETD1B, PLCB3, NDRG2, MIRLET7E, PTPRF, PLXNA4, SLC24A2, ADAMTS15, MECP2, RAB11B, CCDC9B, QSER1,
UBALD2, SPACA6, PEX14, MIR9-1HG, WNT7B, MAPT-IT1, CBLN1, PRKAG1, TRPC5, GMEB2, MIR4638, VEZF1, CPEB3, ALKBH5, ZBTB22, AGRN, PTH1R, MIR1915, CCDC71L, GPR137, MIR451A, DDN, USF1, MYBPH, CLOCK,
ELAVL3, POLD4, HHATL, PHLDB3, PICALM, KDM4A-AS1, PCNX3, GNB1, WNK1, KRT14, TP53, STRN3, CYB5D1, LINGO1, STIP1, SIRPA, RTKN, JUN-DT, RRBP1, MPPED2, AHR, WDR48, TBC1D24, FAM181A, APBA1,
MIR3065, KRCC1, ZNF592, MGAT1, MXI1, FBXL19-AS1, KMT2C, THBS3, ZBTB7A, HRC, XPO7, MIR4530, ATF3, RNF4, PTPRN2, HOXC5, LHFPL6, NAV2, NUFIP2, CKAP5, ATN1, WNT6, ADAMTS3, MITF, CCDC149,
COPZ2, SYT3, PLCB1, ZBTB4, MIR4658, MAPT, DGKH, PLSCR3, CXCL1, DUSP8, MIR615, LRRC42, ST3GAL2, FADS3, CAMSAP3, MGA, MIR22, DDIT3, MPC2, TAPBP, ADORA2A, MIR933, MBD5, VKORC1L1, BACH1,
UBTF, TRIP10, QTMAN, NOG, SLC45A3, NRAS, SMAD6, SETD2, NOP10, COL27A1, MIR99B, POU3F2, RREB1, FOXJ2, AGPAT1, DMPK, ZNF169, CHPF, SEMA3F, ATF2, NFRKB, HNRNPAB, SYT9, SEPTIN2, RING1,
PBX3, MACO1, SLC39A2, PRRT2, NFE2L1, FOXA1, SREK1, MIR22HG, NOVA2, FLNC, TENM3-AS1, ETV4, MSH5-SAPCD1, NEURL4, NCAN, TMEM240

Regulator: PATZ1 (POZ/BTB and AT hook containing zinc finger 1)
